# Chondrosarcoma, Mesenchymal

Organism: Homo sapiens
Source: Comparative Toxicogenomics Database

Marker or mechanism genes (5):
- PDGFRA (platelet derived growth factor receptor alpha): PMID 12817616
- CD99 (CD99 molecule (Xg blood group)): PMID 12817616
- IL1A (interleukin 1 alpha): PMID 12817616
- MKI67 (marker of proliferation Ki-67): PMID 12817616
- BCL2 (BCL2 apoptosis regulator): PMID 12817616

Identifier: MESH:D018211
